GO term: optic cup structural organization
Species: Homo sapiens
Database: Gene Ontology annotations
Description: The process that contributes to creating the structural organization of the optic cup. This process pertains to the physical shaping of the rudimentary structure.
Identifier: GO:0003409
Synonyms: optic cup structural organisation
Parent terms: is a anatomical structure arrangement; part of optic cup morphogenesis involved in camera-type eye development
Aspect: biological process
Evidence codes: ISS sequence or structural similarity

Genes annotated directly (1):
- TFAP2A (transcription factor AP-2 alpha): involved in, ISS
